microRNA family: miR-101a-3p.2/101b-3p.1/101b-3p.2
Species: Mus musculus
Database: TargetScan Mouse
Method: predicted from conserved seed matches in 3' UTRs; 8mer sites are usually the strongest, then 7mer-m8 and 7mer-A1

Predicted targets whose best site is 7mer-1a (151):
2900026A02Rik, Abhd2, Acsl6, Acvr1, Acvr1b, Akap13, Alcam, Ankrd52, Apc, Arf1, Arhgdib, Arpc4, Ascc3, Axin2, B3galnt2, Bltp3b, Camk2n1, Ccdc178, Ccdc71l, Cdk17, Cdk6, Celf4, Chchd4, Chodl, Chsy1,
Cmip, Cnst, Cpne4, Crem, Crispld1, Csnk2a1, Ctbp1, Dab2ip, Dcc, Dcp2, Eif4e, Eif5b, Elovl5, Epc2, Epha7, Evx2, Fam204a, Fam91a1, Fat1, Fbn1, Fnta, Foxg1, Foxp2, Frmd4a, Fubp1,
Fzd2, G3bp1, Gabrb1, Galnt18, Glrx5, Gprin3, Gria4, Hmgcr, Hnrnpa2b1, Hnrnpa3, Hsp90b1, Igf2r, Irf2bpl, Jak2, Jam3, Kctd4, Klf9, Kmt2e, Kpna6, Luc7l2, Mat2a, Mbd2, Mboat2, Mdga2, Mier1,
Mn1, Mosmo, Mtcl1, Mtdh, Mtf2, Naa16, Ncam2, Ndfip1, Npas3, Nr3c1, Nrep, Nrp1, Osbpl6, Pax8, Paxbp1, Pcf11, Pgap1, Pi15, Plekha1, Ppargc1a, Ppp1cb, Ppp1r12b, Ppp3ca, Ppp4r3b, Prdm12,
Prrt4, Psmb5, Ptchd4, R3hdm2, Rab11fip1, Rai1, Rasal2, Rasl11b, Rbm24, Rmnd5a, Rprd2, Runx1t1, Runx2, Satb1, Scrib, Scube1, Skp1, Slc30a7, Slc39a14, Smc3, Snap91, Sod1, Sorbs1, Sox13, Sox9,
Spag9, Sptbn1, Srpk2, Srrm4, Sst, St6gal2, St6galnac3, Stox2, Strbp, Stxbp3, Taok1, Tbc1d19, Tead1, Tmem132d, Uba6, Ube2e1, Ube2h, Ubr5, Usf3, Utrn, Wac, Wdr54, Ythdf3, Zfp462, Zmym2,
Znrf3

Predicted targets whose best site is 7mer-m8 (435):
Abca1 Abhd17b Abi2 Acbd3 Acvr1c Adamts17 Adamtsl3 Aebp2 Afap1 Afdn Agfg1 Ago3 AI593442 Ajap1 Aldh1a3 Ammecr1 Ank2 Ankrd12 Ankrd28 Anks1 Antxr2 Ap3s1 Apba2 Aplp2 Appbp2
Arhgap5 Arid2 Arid4b Arid5b Arrdc3 Asap1 Ash1l Atp2b2 Atp5mc2 Atrx Atxn1 Atxn1l Bach2 Baz2b Bbc3 BC005537 Bcl2l11 Bcl9 Begain Bicd2 Birc6 Bmp2k Btbd3 Cacna1d Cadm1
Camta1 Castor2 Cbfa2t2 Cbll1 Cbx4 Ccdc85a Ccng2 Ccnt2 Cdc42 Cdh20 Cdh5 Cdk8 Cebpa Cep170 Cep350 Cilk1 Cmtm6 Col10a1 Crebrf Ctbp2 Ctdspl2 Cttnbp2 Cul4b Dact1 Dact3
Dgcr2 Dip2b Dip2c Dipk2a Dlg5 Dmd Dnajc2 Dnmt3a Dock3 Dpy30 Drp2 Dstyk Dtnbp1 Dusp1 Dyrk2 Ebf1 Ece1 Efna5 Eif4g2 Eif5 Eif5a2 Elavl2 Elfn2 Emp1 Enah
Epn2 Erbb4 Ero1a Esco1 Ets1 Fam222a Fam222b Fam53b Fam76b Fat4 Fbn2 Fbxw11 Fbxw7 Fem1c Fga Fign Filip1l Flrt2 Flrt3 Fmn2 Fmr1 Fndc3a Fos Frs2 Fubp3
Fzd6 Fzd9 Gabrb2 Galnt3 Gata3 Gbe1 Gcnt4 Gdf10 Glcci1 Gm10175 Gnai3 Golm2 Gpd1l Gpr50 Gria2 Grm1 Gzf1 Hdac9 Heg1 Herpud1 Hey2 Hgf Hipk1 Hipk3 Hivep3
Hnrnpab Hnrnpf Hnrnpu Homer1 Htra3 Hvcn1 Hycc2 Iffo2 Igfbp5 Igsf10 Ing3 Ino80d Iqsec1 Irs1 Itgb3bp Itprid2 Jdp2 Jmy Jph1 Kat6b Kat7 Kbtbd2 Kbtbd8 Kcna1 Kcnb2
Kcnh7 Kdm3a Kdm6b Khdrbs2 Kitl Klf3 Klf6 Lancl3 Larp1 Lifr Limch1 Lmo3 Lmtk2 Lratd1 Lrch2 Lrp2 Mafk Magi2 Maml3 Map3k4 Map3k8 Map3k9 Mapk6 Marchf3 Marchf7
Mast4 Mbnl1 Mbnl2 Mbnl3 Mecp2 Mef2a Met Mex3b Mgat5 Mgrn1 Mmp15 Mob4 Morn4 Mrtfb Msx1 Mtor Mtss2 Mtx3 Myb Mycl Mycs Myo1e Naa15 Naa30 Nacc1
Nanos1 Nav3 Ndrg4 Nectin3 Nemf Nfe2l2 Nfib Nhlrc2 Nid2 Nkiras1 Nkrf Nog Npnt Nptx1 Nr1d2 Nr3c2 Nr5a2 Nr6a1 Nrk Nufip2 Nxph1 Orc4 Otud3 Pakap Pals1
Pank1 Pappa2 Parn Pcdh18 Pcgf5 Pcsk5 Pde7a Pds5b Pex11b Pex14 Phactr3 Phf20l1 Phldb2 Piezo1 Pik3c2a Pik3c2b Pim1 Pkn2 Plekhg1 Pnrc1 Pogz Ppfia4 Ppp1r16b Ppp2r2a Ppp3r1
Ppp6r3 Pptc7 Prickle1 Prkaa1 Prkce Prlr Prok2 Proser1 Prrc2c Psd2 Ptgs2 Ptpn13 Ptpn5 Pum2 Rab14 Rab1a Rab39b Rac1 Rap1a Rap1b Rapgef5 Rbbp6 Rbbp7 Rbm25 Rbm27
Rbm47 Rbmx Rc3h2 Rev3l Rfx7 Rgl1 Rnf11 Rnf111 Rnf38 Rnf44 Ro60 Rora Rps6ka5 Rreb1 Rspo2 Runx1 Rxrb Scamp1 Scn1a Sec24a Sel1l Sestd1 Sh2b3 Sh3pxd2a Sik1
Sik2 Sinhcaf Slain2 Slc12a2 Slc15a5 Slc19a2 Slc1a1 Slc20a2 Slc25a3 Slc39a10 Slc8a1 Smad4 Smap1 Smarca1 Smarca4 Smoc1 Socs2 Socs5 Son Sorl1 Sox1 Sox11 Sox7 Spata2 Spred1
Srpra Ssh1 Ssx2ip Stard13 Stard8 Stat6 Stmn1 Strn Strn3 Stxbp5l Sult4a1 Syngap1 Tab2 Tal1 Tanc1 Tanc2 Tbc1d14 Tbx1 Tenm3 Tet3 Tgfbr1 Tgif1 Tm9sf3 Tmem161b Tmem65
Tnfsf11 Tnpo1 Togaram1 Top1 Tox3 Trib1 Trim63 Trp53inp1 Trp53inp2 Trpc7 Tsc22d2 Tsga10 Tspan12 Tspan3 Tspan5 Uba2 Ube2a Ube2d2a Ube2d2b Ube2g1 Ubn2 Ubr3 Uhmk1 Unc45a Unc79
Usp31 Usp42 Usp46 Vcan Vkorc1l1 Vldlr Wee1 Wnk1 Wsb1 Xylt1 Ylpm1 Ywhae Zbtb20 Zbtb21 Zbtb38 Zbtb49 Zbtb7a Zbtb7c Zc3h12c Zc3h4 Zcchc2 Zdhhc21 Zeb1 Zeb2 Zfand3
Zfand4 Zfp148 Zfp24 Zfp618 Zfp638 Zfp652 Zfp746 Zfp827 Zranb2 Zswim6

Predicted targets whose best site is 8mer (347):
2310057M21Rik, Aasdhppt, Abcc5, Abhd17c, Abtb2, Acsl4, Adamts19, Adgrf5, Adgrg6, Adrb1, Aldoart2, Ankrd11, Ankrd17, Ap1g1, App, Arg2, Arhgap26, Arhgef3, Arid1a, Arsj, Aspn, Atad2b, Atp1b1, Atp1b2, Atp2b1,
Atp6v1a, Atp8a1, Bbx, Bclaf3, Bicra, Bmpr1b, Brpf1, Brsk2, Bzw1, Cacnb2, Calcrl, Camsap2, Capza2, Cav3, Ccdc186, Ccdc50, Cdc14a, Cdc42ep3, Cdh6, Cdyl, Celf2, Cftr, Chrm5, Chst9, Clpx,
Cpeb1, Cpeb2, Cramp1, Creb1, Crebbp, Crebzf, Csnk1a1, Ctdspl, Cux1, Cxcl10, Cxxc4, Cxxc5, Dcaf7, Dcbld2, Dgki, Dido1, Dlc1, Dmxl2, Dr1, Dsc3, Dtna, Dusp16, Dynlt2a2, Dyrk1a, E2f8,
Ebf2, Eea1, Efnb2, Ehmt1, Elf5, Elk3, Emc7, Emp2, Emsy, Epc1, Erbin, Etnk1, Etv1, Exoc5, Ezh2, Fam168a, Fam199x, Fam234b, Fbxl3, Fbxo32, Fmnl2, Foxm1, Foxp1, Fryl, Fzd4,
Gclc, Get4, Gja1, Gm12353, Gmpr, Gnb4, Gnpda2, Golga4, Gpr183, Gpr85, Greb1l, Gsk3b, Gys2, Hapln1, Hapstr1, Hcn4, Hdgfl3, Hnf1b, Hnrnph2, Hnrnph3, Hs2st1, Id4, Idh2, Ift54, Igsf6,
Ikzf4, Ina, Ipo8, Ireb2, Ivns1abp, Kat6a, Kcnd2, Kcnj10, Kdm6a, Kdm7a, Kdsr, Kif2a, Klf12, Kpna3, Kras, Lcor, Ldlrad4, Letmd1, Lhx1, Lingo2, Lrig2, Lrrc39, Lrrn1, Lrrtm2, Magi1,
Man1c1, Map3k13, Map4k3, Map7d1, Mapk8, Marcksl1, Mark1, Mbtd1, Mbtps2, Mdfi, Med12l, Med13, Med14, Med4, Mef2d, Megf9, Meis2, Metap1, Mitf, Mlec, Mpdz, Mpzl2, Mrgbp, Msi1, Mthfsl,
Mtmr2, Mycn, Myo5a, Myo5b, Myo9a, Nacc2, Ncf2, Ndrg3, Nek7, Neurod1, Nlk, Nme5, Nova1, Nr2f2, Nsd1, Nup37, Nup42, Otud4, Pafah1b1, Pak5, Panx2, Papolg, Pappa, Pbx3, Pcdh7,
Pdcl, Pde4a, Pde4d, Phf20, Phf3, Phf6, Phlda1, Phtf2, Pikfyve, Pip4p2, Pip5k1b, Pip5k1c, Pknox1, Plcb1, Plch1, Pnma1, Pou2f1, Pp2d1, Ppargc1b, Ppfia1, Pphln1, Ppig, Ppp1r12a, Ppp1r13b, Ppp1r9a,
Ppp2r5e, Prkra, Proser2, Prox1, Ptch1, Pthlh, Ptpn9, Ptx3, Pura, Purb, Pygo1, Rab2a, Rab5a, Rab9, Ralgps1, Ranbp9, Rap2b, Rap2c, Rasa1, Rasd2, Rasl11a, Rbl2, Rbm33, Rdh14, Rfx3,
Rgma, Rgs17, Rnf139, Rnf217, Robo2, Rock2, Rsbn1l, Rsrc2, Runx3, Sacm1l, Sall1, Sap30l, Sass6, Setd5, Sgk1, Sh3tc2, Shank2, Shc3, Shisa3, Shisa6, Six4, Slc10a2, Slc16a4, Slc23a2, Slc25a36,
Slc35a3, Slc4a10, Slc4a4, Slc6a20b, Slc7a2, Slco4c1, Smarca2, Snn, Snx11, Socs7, Sorcs3, Sox6, Sp4, Spag11b, Spidr, Srf, Ss18, St18, Stc1, Stc2, Stx16, Syncrip, Tab3, Tbl1xr1, Tbpl1,
Tcf4, Tek, Tet1, Tet2, Tfap4, Tgfbr3, Tgif2, Thap1, Thsd7b, Tia1, Tmem196, Tmx1, Tnik, Tnrc6a, Tnrc6b, Trappc8, Trim2, Trim44, Trio, Trmt2a, Tshz3, Tspyl4, Tsr2, Tulp4, Ube2d1,
Uck2, Umps, Uri1, Usp38, Usp40, Usp47, Vps4b, Ywhaz, Zbed6, Zbtb18, Zbtb34, Zfand5, Zfhx3, Zfhx4, Zfp367, Zfp36l2, Zfp704, Zfp800, Zfp804a, Znhit6, Znrf2, Zswim5
